# PHA-767491

Organism: Homo sapiens
Source: Harmonizome dataset LINCS KinomeScan Kinase Inhibitor Targets
Set type: small molecule
Association: kinase-small molecule associations by percent inhibition of kinase by small molecule
Measurement: chemical bioactivity

Genes (58):
IRAK1 MAPK15 CSNK1E CIT CLK1 BMPR1B ROCK1 STK17A CLK4 CSNK1G3 DYRK1B ROCK2 CDK9 CLK2 CSNK1D GSK3B DCLK3 CSNK1A1L TAOK1 BMPR2 HIPK1 TAOK3 CLK3 DAPK1 PLK1
CDK7 DAPK3 CSNK2A2 DYRK2 DAPK2 HIPK4 HIPK3 CSNK2A1 AAK1 ACVR2A PKN2 HIPK2 RIPK4 MAP4K2 CDKL5 NUAK2 PKN1 TAOK2 STK35 ACVR2B ULK2 STK33 MAP3K5 MUSK CDK8
LATS2 IKBKB PLK3 MINK1 TGFBR2 MYLK CAMK2B PIM2
